Organism: Homo sapiens
Source: Harmonizome dataset GO Biological Process Annotations 2025
Set type: biological process
Association: gene-biological process associations from curated gene annotations
Measurement: association by literature curation

Genes (18):
CDH10, CDH6, CDH9, GPC4, IL1RAPL1, LRFN4, LRFN5, LRRC4, LRRC4B, LRRC4C, NTNG2, PTPRD, PTPRF, PTPRS, SLITRK1, SLITRK2, SLITRK3, SLITRK5

Gene set: synaptic membrane adhesion
Link: http://amigo.geneontology.org/amigo/term/GO:0099560
